microRNA set: Lymphoma
Species: Rattus norvegicus
Database: miEAA, miRWalk Diseases mature

microRNAs (1):
rno-let-7a-5p
